Disease: familial adenomatous polyposis
Species: Drosophila melanogaster
Database: Alliance of Genome Resources disease annotations
Description: An intestinal disease that is characterized by predisposition to colon cancer.
Identifier: DOID:0050424
Synonyms: adenomatous colonic polyposis; adenomatous intestinal polyposis; adenomatous polyposis coli; Adenomatous Polyposis Colus; Adenomatous Polyposis of the Colon; APC
Parent terms: is a autosomal genetic disease; is a Cronkhite-Canada syndrome; is a Adenomatous Polyps; is a Hereditary Neoplastic Syndromes; is a Colorectal Neoplasms
Child terms with annotated genes: familial adenomatous polyposis 1 (2); familial adenomatous polyposis 3 (1); hereditary desmoid disease (2); hereditary mixed polyposis syndrome (1)
Evidence codes: IEA electronic annotation

Associated genes (6):
- Apc (APC-like): implicated via orthology, IEA based on Apc (Mmu), Apc (Rno)
- Apc2 (Adenomatous polyposis coli 2): implicated via orthology, IEA based on Apc (Mmu), Apc (Rno)
- Axn (Axin): marker via orthology, IEA based on AXIN2 (Hsa)
- dco (discs overgrown): implicated via orthology, IEA based on HRR25 (Sce)
- hh (hedgehog): marker via orthology, IEA based on IHH (Hsa)
- sl (small wing): marker via orthology, IEA based on PLCG1 (Hsa)

Further genes annotated to more specific terms (2):
Nthl1, tkv
